microRNA set: NAP1L4
Species: Homo sapiens
Database: miEAA, NPInter mature

microRNAs (70):
hsa-miR-106a-3p, hsa-miR-106b-3p, hsa-miR-10a-3p, hsa-miR-10b-3p, hsa-miR-1228-3p, hsa-miR-125a-3p, hsa-miR-125b-5p, hsa-miR-129-1-3p, hsa-miR-129-2-3p, hsa-miR-129-5p, hsa-miR-138-2-3p, hsa-miR-139-3p, hsa-miR-141-3p, hsa-miR-143-3p, hsa-miR-146a-3p, hsa-miR-146b-5p, hsa-miR-149-3p, hsa-miR-185-3p, hsa-miR-186-3p, hsa-miR-188-3p, hsa-miR-19b-1-5p, hsa-miR-200a-5p, hsa-miR-200b-5p, hsa-miR-20b-3p, hsa-miR-214-3p,
hsa-miR-27b-3p, hsa-miR-28-3p, hsa-miR-296-3p, hsa-miR-299-3p, hsa-miR-300, hsa-miR-3064-3p, hsa-miR-31-3p, hsa-miR-3139, hsa-miR-3154, hsa-miR-3163, hsa-miR-328-3p, hsa-miR-335-3p, hsa-miR-342-3p, hsa-miR-362-3p, hsa-miR-367-3p, hsa-miR-375-3p, hsa-miR-381-3p, hsa-miR-4261, hsa-miR-4306, hsa-miR-4319, hsa-miR-4644, hsa-miR-4676-3p, hsa-miR-485-3p, hsa-miR-488-3p, hsa-miR-493-5p,
hsa-miR-494-3p, hsa-miR-501-3p, hsa-miR-502-5p, hsa-miR-513a-3p, hsa-miR-519d-3p, hsa-miR-526b-3p, hsa-miR-532-3p, hsa-miR-539-3p, hsa-miR-548c-3p, hsa-miR-551b-3p, hsa-miR-5688, hsa-miR-597-5p, hsa-miR-6504-3p, hsa-miR-6893-3p, hsa-miR-708-3p, hsa-miR-7153-5p, hsa-miR-761, hsa-miR-762, hsa-miR-764, hsa-miR-93-3p
